Organism: Danio rerio
Source: Gene Ontology annotations
Aspect: molecular function
Evidence codes: IEA electronic annotation

Genes annotated directly (3):
- nmur1a: enables, IEA
- nmur1b: enables, IEA
- nmur3: enables, IEA

GO term: neuromedin U receptor activity
Combining with neuromedin U to initiate a change in cell activity.
Identifier: GO:0001607
Synonyms: NMUR activity
Parent terms: is a neuropeptide receptor activity
